vascular cord
Danio rerio, ZFIN single-gene phenotypes, by affected structure or process

The primordial vasculature that will develop into blood vessels  by the process of tubulogenesis.  The  vascular cord is composed of angioblast or vascular endothelial cells in a solid linear mass called a cord.  The cord then undergoes  tubulogenesis to form the lumen of the vessels.

Identifier: ZFA:0005077
Parent terms: is a primordial vasculature
Aspect: zebrafish anatomy

Genes whose perturbation gives this phenotype (7):
- rap1b (RAP1B, member of RAS oncogene family): (decreased amount) um13Tg; um14Tg + MO4-rap1b ZDB-PUB-190423-3; (Notch signaling pathway decreased occurrence) um13Tg; um14Tg + MO4-rap1b ZDB-PUB-190423-3
- jam3b (junctional adhesion molecule 3b): (absent) jam3b<sa37/sa37> ZDB-PUB-191220-3
- rspo1 (R-spondin 1): (decreased amount) WT + MO3-rspo1 ZDB-PUB-170115-5
- ecscr (endothelial cell surface expressed chemotaxis and apoptosis regulator): (angioblastic mesenchymal cell mislocalised laterally) AB/TU + MO2-ecscr ZDB-PUB-100126-5; (angioblastic mesenchymal cell decreased amount) AB/TU + MO1-ecscr ZDB-PUB-100126-5; (angioblastic mesenchymal cell decreased amount) AB/TU + MO2-ecscr ZDB-PUB-100126-5
- itgb1b (integrin subunit beta 1b): (Notch signaling pathway decreased occurrence) ncv1Tg; um14Tg + MO1-itgb1b ZDB-PUB-190423-3; (decreased amount) ncv1Tg; um14Tg + MO1-itgb1b ZDB-PUB-190423-3
- tbx20 (T-box transcription factor 20): (morphology) AB + MO1-tbx20 ZDB-PUB-021105-11
- sec14l8 (SEC14-like lipid binding 8): (angiogenic sprout decreased amount) sec14l8<tsu36cd/tsu36cd>; s843Tg ZDB-PUB-190410-5
